Organism: Homo sapiens
Source: Enrichr library PFOCR Pathways 2023
Set type: genes read from a pathway figure of a published paper
Resource: https://pfocr.wikipathways.org/

Genes (12):
AOX1, APLNR, ATF3, C4BPA, DCC, DDIT4, EDNRA, ICOS, INHBA, SELE, TTN, VCAN

Set: PMC6823288 F6
Study: PMC6823288
